Therapeutic Target Database, clinical trial target

Drugs by highest clinical status
Phase 3: ABT-263 (inhibitor)
Phase 2: Obatoclax (inhibitor)
Phase 1/2: APG-1252; AZD0466
Patented: PMID27744724-Compound-26 (inhibitor); PMID27744724-Compound-27 (inhibitor); Indole-based analog 2 (inhibitor); PMID27744724-Compound-10 (inhibitor); PMID27744724-Compound-21 (inhibitor); Indole-based analog 3 (inhibitor); PMID27744724-Compound-18 (inhibitor)
Investigative: WEHI-0103122 (inhibitor); E-003 (modulator); 4'-FLUORO-1,1'-BIPHENYL-4-CARBOXYLIC ACID (inhibitor); EAPB0203

Function: Inhibits activation of caspases. Appears to regulate cell death by blocking the voltage-dependent anion channel (VDAC) by binding to it and preventing the release of the caspase activator, CYC1, from the mitochondrial membrane. Also acts as a regulator of G2 checkpoint and progression to cytokinesis during mitosis. Potent inhibitor of cell death.
Class: B-cell lymphoma Bcl-2
Synonyms: Bcl2like protein 1; Bcl2L1; Bcl2-L-1; Bcl-XL; Bcl-2-like protein 1; BCLX; BCL2L; Apoptosis regulator Bcl-X
Gene: BCL2L1
Target: Apoptosis regulator Bcl-xL (BCL-xL)
